Vitiligo
Homo sapiens, Human Phenotype Ontology gene annotations

Identifier: HP:0001045
Synonyms: Blotchy loss of skin color; Blotchy loss of skin colour
Parent terms: is a Abnormal skin pigmentation
Child terms with annotated genes: Progressive vitiligo (1)

Genes with this phenotype in their diseases (39):
- ACP5 (acid phosphatase 5, tartrate resistant): Spondyloenchondrodysplasia with immune dysregulation (OMIM:607944); Spondyloenchondrodysplasia (ORPHA:1855, very rare)
- AIRE (autoimmune regulator): autoimmune polyendocrine syndrome type 1 (OMIM:240300, 17/107); Autoimmune polyendocrinopathy type 1 (ORPHA:3453, occasional)
- CAT (catalase): Acatalasemia (ORPHA:926, very rare)
- CBLB (Cbl proto-oncogene B): autoimmune disease, multisystem, infantile-onset, 3 (OMIM:620430, 1/3)
- CTNNBL1 (catenin beta like 1): immunodeficiency 99 with hypogammaglobulinemia and autoimmune cytopenias (OMIM:619846, 1/1)
- CXCR4 (C-X-C motif chemokine receptor 4): WHIM syndrome (ORPHA:51636, very rare)
- DCLRE1C (DNA cross-link repair 1C): T-B-NK+ severe combined immunodeficiency due to DCLRE1C deficiency (ORPHA:275, occasional)
- DSTYK (dual serine/threonine and tyrosine protein kinase): Autosomal recessive spastic paraplegia type 23 (ORPHA:101003, frequent); hereditary spastic paraplegia 23 (OMIM:270750, 4/4)
- EMC1 (ER membrane protein complex subunit 1): Global developmental delay-visual anomalies-progressive cerebellar atrophy-truncal hypotonia syndrome (ORPHA:480898, occasional)
- FAS (Fas cell surface death receptor): Vogt-Koyanagi-Harada disease (ORPHA:3437, very frequent)
- FOXD3 (forkhead box D3): vitiligo (OMIM:607836, 13/14)
- HLA-DRB1 (major histocompatibility complex, class II, DR beta 1): Vogt-Koyanagi-Harada disease (ORPHA:3437, very frequent)
- HR (HR lysine demethylase and nuclear receptor corepressor): Alopecia universalis (ORPHA:701, very rare)
- IKZF2 (IKAROS family zinc finger 2): immunodysregulation with variable immunodeficiency and autoimmunity (OMIM:621233, 1/2)
- KITLG (KIT ligand): hyperpigmentation with or without hypopigmentation, familial progressive (OMIM:145250, occasional)
- LRBA (LPS responsive beige-like anchor protein): combined immunodeficiency due to LRBA deficiency (OMIM:614700, 1/9)
- MT-CO1 (mitochondrially encoded cytochrome c oxidase I): MELAS (ORPHA:550, occasional)
- MT-CO2 (mitochondrially encoded cytochrome c oxidase II): MELAS (ORPHA:550, occasional)
- MT-CO3 (mitochondrially encoded cytochrome c oxidase III): MELAS (ORPHA:550, occasional)
- MT-ND1 (mitochondrially encoded NADH dehydrogenase 1): MELAS (ORPHA:550, occasional)
- MT-ND4 (mitochondrially encoded NADH dehydrogenase 4): MELAS (ORPHA:550, occasional)
- MT-ND5 (mitochondrially encoded NADH dehydrogenase 5): MELAS (ORPHA:550, occasional)
- MT-ND6 (mitochondrially encoded NADH dehydrogenase 6): MELAS (ORPHA:550, occasional)
- MT-TF (mitochondrially encoded tRNA phenylalanine): MELAS (ORPHA:550, occasional)
- MT-TH (mitochondrially encoded tRNA histidine): MELAS (ORPHA:550, occasional)
- MT-TL1 (mitochondrially encoded tRNA leucine 1 (UUA/G)): MELAS (ORPHA:550, occasional)
- MT-TQ (mitochondrially encoded tRNA glutamine): MELAS (ORPHA:550, occasional)
- MT-TS1 (mitochondrially encoded tRNA serine 1 (UCN)): MELAS (ORPHA:550, occasional)
- MT-TS2 (mitochondrially encoded tRNA serine 2 (AGU/C)): MELAS (ORPHA:550, occasional)
- MT-TW (mitochondrially encoded tRNA tryptophan): MELAS (ORPHA:550, occasional)
- NFKB2 (nuclear factor kappa B subunit 2): Deficiency in anterior pituitary function-variable immunodeficiency syndrome (ORPHA:293978)
- NLRP1 (NLR family pyrin domain containing 1): vitiligo (OMIM:606579)
- PLCG2 (phospholipase C gamma 2): familial cold autoinflammatory syndrome 3 (OMIM:614468, 4/21)
- POGZ (pogo transposable element derived with ZNF domain): White-Sutton syndrome (ORPHA:468678, very rare)
- PPP2R5C (protein phosphatase 2 regulatory subunit B'gamma): Houge-Janssens syndrome 4 (OMIM:621185, 1/23)
- PTPN22 (protein tyrosine phosphatase non-receptor type 22): Vogt-Koyanagi-Harada disease (ORPHA:3437, very frequent)
- RNU6ATAC (RNA, U6atac small nuclear): Mendez-Johnson immunoneurologic syndrome (OMIM:621585, 1/1)
- SLX4 (SLX4 structure-specific endonuclease subunit): Fanconi anemia complementation group P (OMIM:613951, occasional)
- TRAC (T cell receptor alpha constant): TCR-alpha-beta-positive T-cell deficiency (OMIM:615387, 1/2)

Further genes annotated to more specific terms (1):
- NBN (nibrin)
